# Hirsutism

Organism: Homo sapiens
Source: Enrichr library PheWeb 2019
Set type: genes mapped to variants associated with a trait
Resource: http://pheweb.sph.umich.edu/

Genes (13):
- ACVR2A (activin A receptor type 2A)
- ARHGAP25 (Rho GTPase activating protein 25)
- CSMD1 (CUB and Sushi multiple domains 1)
- ELL2 (elongation factor for RNA polymerase II 2)
- KLHL1 (kelch like family member 1)
- NFIC (nuclear factor I C)
- PLCL1 (phospholipase C like 1 (inactive))
- RALGAPA2 (Ral GTPase activating protein catalytic subunit alpha 2)
- SOX6 (SRY-box transcription factor 6)
- STRIP2 (striatin interacting protein 2)
- TBC1D32 (TBC1 domain family member 32)
- TLE1 (TLE family member 1, transcriptional corepressor)
- USP34 (ubiquitin specific peptidase 34)
